Compound: PIPERONYL BUTOXIDE
Species: Homo sapiens
Database: Probes & Drugs

Targets (38):
- CYP3A4 (cytochrome P450 family 3 subfamily A member 4): biochemical pActivity 5.52
- 8232310: inhibitor; drug target
- 8234154: inhibitor; drug target
- 8236974: inhibitor; drug target
- 8239920: inhibitor; drug target
- 8230924: inhibitor; drug target
- 8234408: inhibitor; drug target
- 8230508: inhibitor; drug target
- 8237447: inhibitor; drug target
- 8229807: inhibitor; drug target
- 8230937: inhibitor; drug target
- 8236088: inhibitor; drug target
- 8238085: inhibitor; drug target
- 8236087: inhibitor; drug target
- 8233621: inhibitor; drug target
- 8238380: inhibitor; drug target
- TSHR (thyroid stimulating hormone receptor): biochemical pActivity 4.5
- 8230507: inhibitor; drug target
- 8232678: inhibitor; drug target
- 8232915: inhibitor; drug target
- 8237795: inhibitor; drug target
- 8233619: inhibitor; drug target
- 8240195: inhibitor; drug target
- 8234407: inhibitor; drug target
- 8238086: inhibitor; drug target
- 8236100: inhibitor; drug target
- ALDH1A1 (aldehyde dehydrogenase 1 family member A1): biochemical pActivity 5.0
- 8238404: inhibitor; drug target
- 8238343: inhibitor; drug target
- 8233620: inhibitor; drug target
- 8230819: inhibitor; drug target
- 8231029: inhibitor; drug target
- 8230957: inhibitor; drug target
- 8233823: inhibitor; drug target
- 8237618: inhibitor; drug target
- 8234840: inhibitor; drug target
- 8231511: inhibitor; drug target
- 8235475: inhibitor; drug target
